Organism: Homo sapiens
Source: Enrichr library PFOCR Pathways 2023
Set type: genes read from a pathway figure of a published paper
Resource: https://pfocr.wikipathways.org/

Genes (9):
- HGF (hepatocyte growth factor)
- HP (haptoglobin)
- MAFA (MAF bZIP transcription factor A)
- NKX6-1 (NK6 homeobox 1)
- PAX4 (paired box 4)
- PDX1 (pancreatic and duodenal homeobox 1)
- SHH (sonic hedgehog signaling molecule)
- TF (transferrin)
- TRF

Gene set: PMC6406504 F2
Study: PMC6406504
